# PMC3766266-1476-4598-12-70-S2.xlsx-Versteeg NB-GN up-Gene ID

Organism: Homo sapiens
Source: Enrichr library Rummagene signatures
Set type: gene sets mined from supplementary tables of open-access papers
Resource: https://rummagene.com/

Labelled up (921):
A2M, AASS, ABCA1, ABCA6, ABCA8, ABCA9, ABCG2, ABTB1, ACOT9, ACP6, ACSS1, ACSS3, ACVR1, ADAM23, ADAM28, ADAMTS8, ADAMTS9, ADAMTSL3, ADAP2, ADCY3, ADGRD1, ADGRG6, ADH1A, ADH1B, ADH1C,
ADPRH, AFAP1L2, AGTRAP, AHNAK, AHNAK2, AHR, AK5, AKTIP, ALDH1A1, ALDH1A3, ALDH3B1, ALOX5AP, ALPK1, ANGEL1, ANGPTL7, ANKRD35, ANXA1, ANXA11, ANXA2, ANXA2P2, ANXA3, ANXA5, ANXA7, AP1S2, APLP2,
APOD, APOL1, APOL2, APOL6, AQP1, AQP7, AQP7B, AQP7P3, ARHGAP12, ARHGAP15, ARHGAP18, ARHGAP20, ARHGAP24, ARHGAP31, ARHGAP42, ARHGAP5, ARHGAP6, ARHGEF10, ARHGEF26, ARHGEF6, ARPC1B, ART3, ASPA, ASPH, ATL3,
ATOH8, ATP10B, ATP1A2, ATP1B2, ATP6AP2, ATP8B4, AVPI1, AXL, B3GNT9, BACE2, BAG3, BBS2, BCAR3, BCAS1, BCL2L2, BCL3, BDKRB2, BEST1, BHLHE40, BHLHE41, BLNK, BMP2K, BMP8A, BMP8B, BOC,
BTC, C2CD2, C3AR1, CAB39L, CACNA2D4, CADM4, CALHM5, CAP1, CAPN3, CAPN5, CAPN6, CAPNS1, CARD6, CASP1, CASP4, CASP5, CASP7, CAST, CAVIN1, CAVIN3, CBR1, CBR3, CBX7, CCDC170, CCDC28A,
CCDC9B, CCL2, CCM2L, CCND2, CCPG1, CD14, CD302, CD33, CD59, CD63, CD74, CD82, CD86, CD99L2, CDC42EP1, CDC42EP5, CDH19, CDK18, CDKL1, CEBPD, CFI, CH25H, CHCHD7, CHL1, CHST3,
CIITA, CLDN11, CLDND1, CLEC1A, CLN5, CLN8, CLU, CMTM5, CMYA5, CNIH3, CNKSR3, CNTN4, COBL, COL14A1, COL28A1, COL5A3, COL9A3, COMT, CPA3, CPED1, CPQ, CPXM2, CREB3L2, CRISPLD2, CRLF1,
CRTAP, CRYAB, CRYBG3, CRYL1, CSF1, CSF1R, CSF3R, CSRP1, CTDSPL, CTNNAL1, CTSC, CTSO, CX3CR1, CXCL16, CYBRD1, CYP1B1, CYP2U1, CYSTM1, CYTH4, CYTL1, DAAM2, DAB1, DAB2, DAG1, DCN,
DDX60, DEFB124, DHH, DHRS3, DIO2, DISC1, DKK3, DLX1, DMD, DNAAF11, DNASE1L1, DNMBP, DOCK1, DOCK5, DOK1, DPY19L1, DPYD, DRAM1, DUSP22, DUSP5, DYNLT3, EBF2, ECM1, ECRG4, EDNRB,
EEIG1, EFEMP2, EFHC2, EGFR, EGR2, EGR3, EHBP1, EHD4, ELOVL1, ELOVL7, EMC2, EMP1, EMP2, ENDOD1, ENTPD2, EPB41L2, EPDR1, EPS8, ERAP1, ERBB2, ERBB3, ERMP1, ESR1, EVA1C, EVC,
EVI5, F13A1, F2RL2, F3, F8, FA2H, FABP7, FADS3, FAM107A, FAM114A1, FAM181B, FAM20A, FAS, FBXO2, FCER1A, FCGR2A, FCGR2B, FCGR2C, FCGRT, FGF1, FGF2, FGF7, FGL2, FLI1, FMO1,
FMO2, FMO3, FMO4, FNDC3B, FOLR2, FOLR3, FOSL2, FOXD3, FOXP2, FOXS1, FRA10AC1, FREM2, FRMD6, FST, FSTL3, FTH1, FXYD1, FXYD3, FYCO1, FZD1, FZD7, GAB1, GAB3, GABRA2, GABRE,
GAL3ST1, GALNT10, GALNT15, GALNT17, GAPT, GAREM1, GAS2L1, GAS7, GASK1B, GATM, GBP1, GBP2, GBP3, GFRA1, GGT5, GGTA1, GJB2, GLDN, GLI3, GLIPR1, GLT8D2, GLTP, GNG12, GNG7, GPM6B,
GPR137B, GPR155, GPR17, GPR34, GPX3, GRAMD2B, GRIK3, GSN, GSTK1, HACD4, HAS2, HAVCR2, HBEGF, HEATR5A, HEPACAM, HEPH, HERC6, HEXB, HEXIM1, HEY1, HFE, HLA-DMA, HLA-DOA, HLA-DRB1, HLA-DRB3,
HLA-DRB4, HLA-DRB5, HMGA2, HMGN5, HOXB7, HSPA12A, HSPB2, HTATIP2, HYCC1, ID3, IFI35, IFIT2, IFIT3, IFITM2, IFITM3, IFNAR1, IFNGR2, IGFBP4, IGFBP5, IGFBP6, IGSF11, IL13RA1, IL15, IL17RC, IL1RAPL1,
INSC, IRAK4, IRF9, ISLR, ITGA2, ITGA6, ITGA7, ITGAM, ITGB4, ITGB8, ITIH5, ITM2B, ITPR1, ITPR3, ITPRID2, ITPRIPL2, ITSN1, JAM2, JDP2, KANK2, KANK4, KCNA2, KCND3, KCNE4, KCNK5,
KCNMB4, KCTD11, KCTD12, KCTD9, KDSR, KIAA1217, KIAA1755, KIF16B, KIF1C, KIRREL1, KL, KLF6, KLHL21, L1TD1, L3HYPDH, LAIR1, LAIR2, LAMA2, LAMC1, LAMP2, LAT2, LATS2, LGALS1, LGALS3, LGI1,
LGI4, LHFPL6, LHPP, LIMA1, LIMD1, LITAF, LMTK1, LPAR5, LPAR6, LPCAT2, LPL, LRMDA, LRP10, LRP4, LRRK1, LRRK2, LRRN4CL, LTBP4, LTBR, LTC4S, LYNX1, LYNX1-SLURP2, MAF, MAFF, MAFK,
MAL, MALL, MAMDC2, MAML2, MAN1C1, MAN2A1, MAN2A2, MAN2B2, MAP3K6, MAP3K8, MAP4, MAPKAPK2, MATN2, MBD2, MBOAT1, MBP, MCAM, MDFIC, MEF2A, MEF2C, MEGF9, MET, METRN, MFSD12, MGLL,
MIA, MICALL2, MILR1, MIPOL1, MLIP, MLKL, MMP28, MNDA, MOB3C, MOCS1, MOSPD2, MOXD1, MPZ, MPZL2, MR1, MRGPRF, MRO, MS4A14, MS4A6A, MS4A6E, MS4A7, MSR1, MT3, MTM1, MTMR10,
MTMR11, MVP, MXRA8, MYO1E, MYO1F, MYOF, MYOT, NAAA, NAALADL1, NABP1, NACC2, NAGA, NAP1L2, NDP, NDRG1, NDRG2, NEFH, NEK6, NFIA, NGF, NGFR, NIBAN1, NIBAN2, NID1, NKAIN2,
NLGN3, NOD1, NOD2, NOSTRIN, NOTCH1, NOTCH2, NPC2, NQO1, NR1H2, NR2F2, NR3C1, NR3C2, NR4A2, NRIP2, NRIP3, NRN1, NRXN1, NRXN3, NT5E, NTN4, NUDT16, OAF, OGFRL1, OLFML2A, OLFML2B,
OLFML3, OMD, ORAI3, OSBPL1A, OSGIN2, OSMR, OSR2, P2RY12, P2RY13, P2RY14, PALD1, PALMD, PALS1, PAMR1, PARD3B, PARP14, PARP3, PCGF5, PCYT1A, PDE1C, PDE5A, PDE8A, PDGFA, PDGFC, PDGFRL,
PDLIM4, PDPN, PDZD2, PEA15, PEAK1, PFKFB2, PGM5, PHF11, PHLDA1, PHLDA3, PHLDB2, PHYHD1, PI16, PKNOX2, PLA2G4A, PLA2R1, PLAAT3, PLAT, PLD1, PLEKHA2, PLEKHA4, PLEKHA7, PLEKHB1, PLEKHO2, PLK2,
PLLP, PLP1, PLPBP, PLPP1, PLPP3, PLSCR4, PLXDC2, PLXNB3, PLXND1, PMEPA1, PMP2, PNLIPRP2, POGLUT3, POLD4, POLR2F, POLR3G, PON2, PPM1M, PPP1R15A, PPP1R1C, PPP1R3D, PPT1, PPT2, PRDM16, PREX1,
PRIMA1, PRKD1, PRNP, PROS1, PRR13, PRRG4, PRRT1, PRSS23, PTGS1, PTPN13, PTPRE, PTPRJ, PTPRZ1, PYGL, PYHIN1, PYROXD2, QKI, RAB20, RAB31, RAB34, RAB38, RAB4B, RAB9A, RALB, RAP1A,
RAP2B, RASGEF1A, RASGEF1C, RASL12, RASSF4, RASSF8, RCAN1, RDH10, REEP5, RELL1, RELN, RETSAT, REXO2, RFTN2, RGL1, RGS16, RHBDF1, RHBDF2, RHOC, RHOG, RHOJ, RHOQ, RIGI, RNASE1, RNASE4,
RNASE6, RNF125, RNF13, RNF135, RNF144B, RNF180, RPGR, RRAS, RTKN, RTP4, RUNX2, RXRG, S100A10, S100A11, S100A6, S100B, S1PR3, SAMD12, SAMD5, SAMHD1, SASH1, SAV1, SBSPON, SCAMP2, SCARA5,
SCIN, SCN1B, SCN7A, SCP2, SCUBE3, SDC4, SDCBP, SELENOM, SELENOP, SELENOW, SELP, SEMA3B, SEMA3C, SERTAD1, SGCE, SGMS1, SGMS2, SH3BGR, SH3D19, SH3KBP1, SH3PXD2A, SH3RF3, SHC4, SHFL, SHISA3,
SIGLEC6, SIPA1, SIPA1L1, SIX5, SKAP2, SLC10A3, SLC15A3, SLC16A4, SLC17A5, SLC22A16, SLC22A23, SLC25A21, SLC25A43, SLC2A5, SLC30A1, SLC35F1, SLC44A1, SLC44A2, SLC44A3, SLC46A3, SLC66A3, SLC9A9, SLCO1C1, SLCO2B1, SLFN11,
SLFN12, SLFN12L, SLFN13, SLITRK2, SLK, SNAP23, SNCA, SNCG, SNED1, SNX21, SNX33, SORBS1, SOX10, SOX13, SOX17, SOX2, SOX8, SOX9, SP100, SPART, SPATA6, SPECC1, SPHK1, SPIDR, SPRED1,
SPRY1, SPRY2, SPRYD3, SPTBN1, SRGAP2, SRPX, SRPX2, SSPN, ST3GAL4, ST6GALNAC2, ST6GALNAC6, STAB1, STARD13, STAT6, STEAP4, STING1, STK3, STOM, STON1, STON1-GTF2A1L, STX11, STX4, SUCLG2, SUMF1, SWAP70,
SYNGR1, SYNPO, SYPL1, TAB2, TACC1, TANC1, TANGO2, TAPBPL, TAX1BP3, TBC1D10A, TBXA2R, TBXAS1, TC2N, TCEAL9, TCF7L1, TCIM, TEAD2, TENT5A, TEP1, TFAP2A, TFE3, TGFBI, TGFBR2, TGFBR3, TGOLN2,
THBD, TIMP3, TK2, TLR1, TLR2, TLR3, TLR4, TLR5, TLR7, TM6SF1, TMBIM1, TMCO4, TMEM109, TMEM132B, TMEM139, TMEM140, TMEM144, TMEM158, TMEM200B, TMEM219, TMEM245, TMEM273, TMEM47, TMEM50B, TMEM54,
TMEM71, TMOD2, TNFAIP6, TNFRSF11A, TNFRSF12A, TNFRSF1A, TNFSF12, TNFSF12-TNFSF13, TNFSF13, TNS2, TNS3, TNXA, TNXB, TOR1AIP1, TPCN1, TPD52L1, TPK1, TPRG1L, TRADD, TRAF1, TRAM2, TREM2, TRIM21, TRIM38, TRIM56,
TRIM58, TRIM6, TRIM8, TRIP10, TRIP6, TRPM4, TSLP, TSPAN15, TTYH1, TTYH2, TWIST2, UBA7, UEVLD, UGT8, UNC93B1, USP53, USP54, UST, UTS2, UXS1, VAMP3, VAMP5, VGLL3, VIM, VIT,
VSIR, VXN, WARS1, WFDC1, WIPF1, WIPI1, WLS, WWP1, WWTR1, YAP1, YBX3, ZBTB4, ZBTB47, ZCCHC24, ZFP36L1, ZFYVE21, ZFYVE28, ZMAT3, ZMPSTE24, ZNF106, ZNF846

Study: PMC3766266
